Gene list: Fibroblast Breast Human
Species: Homo sapiens
Database: Enrichr library CellMarker 2024
Set type: marker genes of a cell type
Resource: http://bio-bigdata.hrbmu.edu.cn/CellMarker/

Genes (12):
PDGFRA, S100A4, TAGLN, THY1, KRT19, KRT8, POSTN, ITGB1, DCN, COL1A2, COL1A1, PDGFRB
